Organism: Homo sapiens
Source: Harmonizome dataset Roadmap Epigenomics Histone Modification Site Profiles
Set type: histone modification site profile
Association: gene-histone modification site profile associations by modification of histone near gene in cell or tissue
Measurement: histone DNA-binding by ChIP-seq

Genes (49):
ACTL8, ANPEP, BARHL1, BIRC8, BSX, C10orf53, CDC27, CDH6, DBX1, DLX6-AS1, EBF3, ELFN1, ELMOD1, EPHA5, GVINP1, IMPACT, KCNC3, LINC00113, LOC401463, MEGF10, MIR196B, MIR3689A, MIR3689B, MIR3689D2, MIR3689E,
MIR3689F, MIR615, MIR618, MTRNR2L1, NOS3, NXPH1, OR10H3, OR10H4, PCDH17, PCP4L1, RACGAP1P1, RANBP17, ROCK1P1, SBF1P1, SCAND3, SCG3, SKP1P2, SNORA70G, SNORD116-28, SNX16, STXBP5L, SUMO1P3, THRB, ZSCAN23

Gene list: H3K9me3_CD4+ CD25+ CD127- Treg Primary Cells
